Structure: adult maxillary neuromere
Species: Drosophila melanogaster
Database: Alliance of Genome Resources curated wild-type expression
Description: Neuromere of the adult gnathal ganglion that develops from the larval maxillary neuromere. It is located between the mandibular and labial neuromeres, but segmental architecture is less well defined in the adult.
Identifier: FBbt:00007158
Parent terms: is a adult gnathal neuromere; part of adult maxillary segment

Genes expressed here (1):
- Scr (Sex combs reduced): (adult stage, in situ reporter) PMID:34473057
